C8orf76 (Homo sapiens): relations recorded in curated interaction databases

C8orf76 interacts with CTDSP1 (BioGRID) [PMID 33961781]; DDX39A (BioGRID) [PMID 32393512]; DISC1 (BioGRID) [PMID 33961781]; EPS8L2 (BioGRID) [PMID 33961781]; FECH (BioGRID) [PMID 33961781]; IQGAP2 (BioGRID) [PMID 33961781]; NOTCH3 (BioGRID) [PMID 25356737]; PLCB3 (BioGRID) [PMID 33961781]; SLK (BioGRID) [PMID 33961781]; TPRKB (BioGRID) [PMID 33961781]; TRIP10 (BioGRID) [PMID 33961781].